PMC6978517-41467 2019 14262 MOESM4 ESM.xls-Up-regulated genes-Unnamed 10
Homo sapiens, Enrichr library Rummagene signatures

Study: PMC6978517
Set type: gene sets mined from supplementary tables of open-access papers
Resource: https://rummagene.com/

Labelled up (647):
CUL9, TLE2, EPOR, FAM193B, COG7, ANKRD29, CRELD1, PCID2, LZTR1, WDR13, LSM11, IL13RA1, HOXB9, LPCAT4, ARNT, ST3GAL3, ZNF585A, POMGNT1, RPL24, WWC2, ID3, MATCAP1, PCGF3, PRRG1, XYLT2,
PRX, PTAR1, IDS, PLA2G4B, NR4A2, PHKA2, SNAPC3, GPBP1L1, ALS2CL, REXO1, RAB27A, TOB1, CENPC, MAN2B1, TPCN1, IL11RA, USP45, ATP11C, FOXF1, FSTL1, DVL2, PTP4A1, MDM4, MED23, SEPTIN8,
ABHD17A, INPP5E, ERCC1, DEF8, ZDHHC11B, UNKL, MUS81, TGFB2, PATL2, SEMA4G, ZNF561, GFOD1, PIGL, PDLIM7, RUSF1, B4GALT6, MYOM1, WHRN, RPS15, SERPINB9, WLS, ASB1, HSD17B8, EP400, RECQL5,
ACSS2, KLHL36, SUSD6, DOCK6, FAHD2B, TMEM200B, GBP1, VPS28, CDK10, WRAP73, BIVM, NLGN3, TUBGCP6, AKR1C2, FHIP2B, LIG3, FAM50A, AKAP8L, PHF11, RESF1, FLYWCH1, ACTR5, OBSCN, ZBTB41, RBL2,
ZNF276, BAMBI, MAN2C1, ABHD10, CCDC14, METTL25B, POLG, POLB, EIF3H, PHYKPL, BMP2K, GGA1, ZC3H11A, SLC25A28, SUGP2, PRRT2, TRIM45, SKIC3, KLHL17, PDE8A, SPHK1, ZFTRAF1, QSOX2, AHCYL1, DDX51,
TRMT11, GMPPA, VAMP4, NPHP4, DNAH1, BTG3, SCRN2, ANKRD9, SLC30A7, TPM4, ZNF354A, CALCOCO1, ATG16L2, TM4SF1, PCED1A, CD83, CRYL1, TPTEP2-CSNK1E, RAB27B, RBM39, DNAJA4, ARL1, FNIP1, SREBF2, PLCG1,
HAGHL, RNF168, SOCS4, RBM5, PRDM15, IL27RA, EIF4A2, MRPL55, USP48, TMEM44, CLIC4, SIN3B, FITM2, SYNGR1, AKR1C4, GOLT1B, MCL1, ARRDC4, MOB1B, MAFK, SH2B1, DNPH1, ARFGAP3, CNOT6L, SDR16C5,
STAT5B, ABHD3, HLTF, PNN, RACK1, RNF123, CDC42SE1, RPS27, KHNYN, RHOT2, SLC4A3, ZNF558, ERRFI1, FAHD2A, DRAM1, RABL2B, OCRL, RPL32, NEK7, ELMOD3, RND3, CPNE7, RFNG, STX11, ECHDC2,
RPL36A, RSAD1, SAR1B, BTBD19, NUP85, CES3, SOBP, NFKBIZ, HCN2, PTPRS, BTAF1, GPR180, PNISR, AFDN, B3GNT9, DGCR6L, SPG7, HEXD, PANK4, NGLY1, MECR, BBS4, ARSJ, MIA3, SLC35H1,
RHBDL1, MROH1, CAMK2N1, LATS2, ADAMTSL5, CHKB, CLASP2, EML2, NTN5, TRMT1, RNPEPL1, CBX7, NANP, ACAD10, SHARPIN, ADAT2, PNPLA3, VPS36, ZNF76, MCEE, NAPRT, TTLL3, GDI1, DELE1, CHTF18,
SH2D5, COCH, PLEKHH2, RSPH3, DENND6A, DCAF8, RUSC2, SRRM2, LIN37, ACOX3, TRAF5, MIIP, RPL15, ACBD3, HSD3B7, ST3GAL6, CUL2, PDIA5, MYSM1, DZIP3, USP21, SETDB2, CDAN1, FTCD, DHPS,
UAP1, MORN4, RPL37, ELP2, MSMO1, SPAG9, RNF182, ZNF341, SALL4, EIF5A2, WSB1, MOSPD2, TMEM91, SACK1B, MAN2A1, TMEM259, FCHSD1, GNPDA2, DUSP3, KDELR3, JMJD7-PLA2G4B, KIAA0040, POU6F1, GTPBP1, SPRY2,
E2F7, CYC1, MACROD1, TRAF3, EDEM1, LRRC8E, ARHGAP31, SGSM3, ANTXR2, FSTL3, PCBP3, DMXL2, CCDC9, PRKAB2, HACL1, RPS6, HMGCS1, KIZ, CYBC1, QTRT1, CDPF1, SENP5, CCN1, MAFG, VAMP1,
SLC25A42, PSME3IP1, RABL2A, ALKBH6, FUBP1, GPKOW, ADCK5, DGCR6, CGREF1, KRT81, ACBD5, KLF11, GAA, CHCHD6, MRPS15, ASIC3, R3HDM2, CCDC68, AP3M2, MC1R, MAPK12, ARHGEF40, AMT, GUCA1B, WDR41,
ARTN, DDIT3, NDFIP1, DUS1L, POLR3GL, RCCD1, LRRC14, SRSF5, IL13RA2, ADAM11, TNFAIP1, XPOT, RGP1, UFM1, ELMO3, ANO8, ITGB1, APBB3, DDX59, SIKE1, NTN4, TBC1D31, TSPYL2, PACS2, CAPN10,
MEF2D, FAM156A, SLC39A10, TGFB1I1, KCTD15, IL4R, ZDHHC11, ZIC2, CCDC183, RPL35A, TMX3, GABPB2, RRAS, MYO9A, IL20RA, WDR27, LRIG3, RPL36, SPRYD3, DNHD1, AKR1A1, ALDH5A1, IGIP, CSNK1E, MIGA1,
DRAM2, AKR1C1, TMEM214, ATXN7L2, TUBE1, PHF1, HERC3, TRIM41, POLR3G, GSS, TMEM192, HMOX1, YJU2B, KRT14, DIP2A, JUN, LONRF1, NOP53, PIAS3, TGIF1, MICALL2, LARP1B, MARF1, PFKFB2, RPL26L1,
FRA10AC1, PDCD7, FGF2, N4BP2L2, ZNF557, LRSAM1, PPP1R15A, RDH11, SNX2, KANK3, FBLN5, ALAS1, DVL3, PPP2R3B, PCMTD1, ZP3, RGS2, RILPL1, SLC22A17, NKTR, FOSB, PFAS, EIF3D, PGM3, SEC24C,
PTOV1, KLHL12, ZC3H11B, HSPG2, PARP2, LYRM7, PPARA, FAM169A, MTERF2, PPM1K, KLC4, OGFOD2, CD55, LGMN, ASPH, MAP3K6, PSME1, CLK2, PPOX, CBFA2T2, SBF1, ZHX2, GBP2, MMP14, RPL9,
WIPI1, AMN1, ARHGEF28, B2M, RPS8, DNM1, AARS1, FGFR3, RMP64, USPL1, RPS3A, RPS29, ACYP2, FGFR1OP2, PROS1, OSBPL6, COG6, EML6, ZFC3H1, OTX1, MRPL38, L3HYPDH, NRBP2, RPL37AP8, DDHD2,
NISCH, WTIP, RHBDF1, GCAT, PXDC1, FCSK, SACS, STXBP1, SMTN, HMGXB3, CLCC1, LRRC75B, ATF3, RPL21, RPL34, ZNF562, RPL26, CCHCR1, GPATCH2L, SPOCK3, MAFF, NPEPL1, RPL37A, LAMC3, NECAP1,
NEMP1, H6PD, ANKRA2, PLEKHN1, SLC25A4, KCTD13, EFEMP2, ENTPD4, MMAB, ABCB6, CHRNB1, MTMR3, LEPR, PIEZO1, ATXN2L, CLDND1, IL17RC, ATP2A1, ING5, PDE6D, TAF7, SNAPC5, P4HTM, NT5M, PIDD1,
HEXB, CCDC78, KRI1, ARHGEF10, FST, RPL5, DYNLT3, LRP8, ALCAM, SLC12A4, THSD4, EPG5, ELK4, DTWD1, FAM219B, HDAC6, ANKRD10, ZNF585B, UQCC2, NIPA1, SEC31A, TMEM181, PTPDC1, POLD3, MID1IP1,
NDEL1, CRTC1, KLHL15, EAF1, FAM229A, PDE4DIP, RPS12, KANSL2, AKR1C3, CTIF, RNF215, OSGIN2, KAT2A, TRPC1, F3, DPP7, FIP1L1, ULK2, IRF2BP2, FAM156B, PMAIP1, UBA7, LRRC57, GBP3, ARMCX3,
PTPN21, GTPBP3, SPSB3, AGPAT4, OCEL1, ZNF266, TMEM8B, N4BP3, CEBPG, WBP1, ZNF354B, CENPT, PELP1, OVGP1, RAB2B, ERO1B, NPRL2, XPC, CEP152, FBXL2, CSF1, RPS15A, CNTNAP1, PAN2, CYBRD1,
MAGED2, SUSD3, AASDH, SEC23A, GADD45B, GGA3, TRIM65, SCML2, MLLT6, NPC1, NR4A1, MRI1, PHF7, MINAR1, FNDC4, SMAD9, TYK2, MPND, SQLE, RBSN, HRH1, TBX3
